Organism: Homo sapiens
Source: miEAA, miRTarBase mature

microRNAs (3):
hsa-miR-186-5p, hsa-miR-126-5p, hsa-miR-4795-3p

microRNA set: GRIK5
